Organism: Homo sapiens
Source: ChEA3 tissue library, upper GI
Content: genes co-expressed with the factor in samples of this tissue

Co-expressed genes (299):
DSC2, SERPINB13, LYPD3, GRHL3, S100A14, A2ML1, IVL, ADGRF4, IL1RN, GJB6, GJB2, MPZL2, GBP6, CRYBG1, TGM3, DSG3, TGM1, PPL, ANXA1, EHF, TMPRSS11A, IL36R, RHCG, ADH7, TRIM29,
SPINK5, KRT13, TMPRSS11D, EMP1, DSG1, PGLYRP3, SERPINB1, SCEL, CRYBG2, CAPN14, DSC3, TMPRSS11E, CA12, CERS3, SBSN, S100A9, NIBAN2, AQP3, SPRR2A, GLTP, CLCA2, KRT4, KLK11, KLK13, NCCRP1,
EPGN, MUC21, EVPL, CRNN, PLEKHM1, NECTIN4, KRT78, PRSS27, S100A16, RAB10, MAL, GNA15, DIO2, DENND2C, MXD1, DUOX1, SERPINB3, CLCA4, SULT2B1, ABLIM1, EPS8L1, DUOXA1, SDC1, PKP1, CEACAM1,
KLK10, TTC9, ALS2CL, S100A2, NLRX1, TMEM154, XG, SERPINB11, CSTA, POLR2MP1, MAB21L4, PERP, TMPRSS11B, CYSRT1, IL36A, PI3, ALOX15B, SFN, ZNF185, HOPX, PADI1, IKZF2, KRT6B, FAT2, KRT6C,
RAPGEFL1, TTC22, CSTB, ZNF750, DSP, PRDM1, EPHA1, SPRR3, ATP13A4, FHIP1A, S100A8, SACK1B, TACSTD2, SUSD4, KRT16P3, RELCH, DSG4, SPRR1A, ERO1A, VSIG10L, PTK6, KRT15, KRT6A, OTOP3, GSDMC,
SPRR2E, EPHA2, TIAM1, SDR16C5, SPRR1B, RHOV, PGD, PLA2G3, CRISP3, KRT16, POF1B, RP11-214J9.1, BCAP31P1, SCNN1B, CD24, EPS8L2, SDR9C7, NOD2, KLK12, FABP5, ECM1, GRB7, CNFN, BCAP31P2, LIPK,
PKP3, RNF225, ZNF812P, TMEM79, PROM2, IL20RB, UGT1A7, ENDOU, SPTBN2, KLK8, SLC6A1, BHLHE40, CAST, JUP, PTPN13, CWH43, BNIP3P39, DOCK9, GPR15, CYP4F35P, RNASEH2CP1, MTRF1LP2, SERPINB12, CD207, ARHGAP40,
EPHX3, N4BP3, SPRR2D, LAD1, ESRP2, CDCA4P2, RP1-20N18.4, EVPLL, NECTIN1, PLEKHN1, WFDC5, SERPINB2, KLK7, SLAMF6P1, GPR87, SERPINB5, C6orf132, RAB25, FAM135A, TWF1, IPPK, FGFR3, CD1A, SLK, PRRG4,
KRT14, IFFO2, SPRR2C, LIPM, VAV3, ARHGAP27, PDHA1P1, OR7M1P, SLC39A2, GABRE, CDKN2B, GIPC1, SPNS2, MINK1, KLF8, ME1, HMGCS1, DBNL, ITPKC, LYNX1, ARAP2, SACK1C, PGM2, NEBL, STRN,
PLA2G4F, C15orf62, CIMAP2, MPZL3, AFDN, PPP1R13L, CEACAM7, CIAO2AP2, KRT32, RP11-757O6.6, PGLYRP4, CLTB, MREG, PRSS22, SACK1G, DUSP5, BARX2, CEACAM5, RP11-241F15.3, KRT16P1, ZBTB7B, PDZK1IP1, KRT79, ZBED2, GALNT14,
SAMD9, ESRP1, ARHGAP32, PNLIPRP3, SERPINB4, FUT6, ABTB3, BICD2, TMEM184A, GYS2, SEMA4B, RP11-598D12.4, NIPAL1, SQOR, KLK5, PPP2R2C, RASAL1, GM2A, VN1R21P, SPTBN5, CKMT1B, RP11-46I1.2, ELL2, TENT5B, HMGA1P5,
ALDH3A1, TNPO1P3, ALDH4A1, FABP12, TPRG1, WNK1, GPNMB, DGKA, AIF1L, RARG, ANXA9, SNX18P13, NHERF1, DUSP7, RASSF5, AKR1B10, ANXA8L1, MBD2, NPEPPS, SLURP1, ERMP1, PLEKHA7, PITX1, KRT36

Transcription factor: GRHL1 (grainyhead like transcription factor 1)
